Breast_Korkola07_52genes-CorrelationGenes
Homo sapiens, GeneSigDB

Additional File 5c-One excel file listing the gene sets derived from PAM  SAM  a correlation based technique  and the overlapping gene list. Available under cDNA clones and gene identifiers in UCSF prediction sets [36]. cDNA clones and gene identifiers in UCSF predictive gene sets - Corrrelations

Tissue: Breast
Study organism: Human
Platform: Research_Genetics
Source paper: PMID 17428335, tableS5c1

Genes (42):
MMP15, TDG, HSPE1, TAL1, KCNJ15, EXPH5, HSPH1, GMFB, WASF2, COL4A6, ITPR1, CD3D, NRG1, BTG2, IL6ST, MAD2L1, KCNG1, NFIC, GALK1, CDKN1B, LTBR, ZNF217, C4A, GTPBP4, PDCD4,
PITX2, GNAS, YWHAQ, GREM1, KIFAP3, AARS1, HPN, RPS6, BRCA2, RPL18, BTD, DHRS4, TIMP2, RP11-645C24.1, HSPG2, PLAG1, THBS2
